replication fork processing
Xenopus laevis, Gene Ontology annotations

The process in which a DNA replication fork that has stalled is restored to a functional state and replication is restarted. The stalling may be due to DNA damage, DNA secondary structure, bound proteins, dNTP shortage, or other causes.

Identifier: GO:0031297
Synonyms: collapsed replication fork processing; recovery from replication fork arrest; recovery from replication fork stalling
Parent terms: is a DNA-templated DNA replication maintenance of fidelity
Child terms with annotated genes: replication fork reversal (2); DNA strand resection involved in replication fork processing (5); mitotic recombination-dependent replication fork processing (2)
Aspect: biological process
Evidence codes: IEA electronic annotation; ISS sequence or structural similarity

Genes annotated directly (2):
- donson.L (downstream neighbor of SON L homeolog): acts upstream of or within, ISS
- cenps.L (centromere protein S L homeolog): acts upstream of or within, ISS

Genes annotated directly: acts upstream of or within, IEA (4):
- mms22l.L (MMS22 like, DNA repair protein L homeolog)
- mus81.L (MUS81 structure-specific endonuclease subunit L homeolog)
- tipin.L (timeless interacting protein L homeolog)
- tipin.S (timeless interacting protein S homeolog)

Further genes annotated to more specific terms (9):
carm1.S mre11.L nbn.L parp1.L rad50.L rad50.S rad51.L rad51.S samhd1.L
